Disease: Wilson disease
Species: Saccharomyces cerevisiae S288C
Database: Alliance of Genome Resources disease annotations
Description: A metal metabolism disease that is characterized by excess copper stored in various body tissues, particularly the liver, brain, and corneas of the eyes.
Identifier: DOID:893
Synonyms: cerebral pseudoscleroses; cerebral pseudosclerosis; copper storage disease; hepatic form of Wilson disease; Hepatocerebral Degeneration; hepatocerebral degenerations
Parent terms: is a liver disease; is a movement disease; is a basal ganglia disease; is a metal metabolism disorder; is a Nervous System Heredodegenerative Disorders; is a Metabolic Brain Diseases, Inborn
Evidence codes: IEA electronic annotation; IMP mutant phenotype; ISS sequence or structural similarity

Associated genes (5):
- CCC2 (Cu(2+)-transporting P-type ATPase CCC2): implicated, IMP PMID:30038027; IMP PMID:7708696; IMP PMID:7768886; 9 more | implicated via orthology, IEA based on ATP7B (Hsa), Atp7b (Mmu), Atp7b (Rno) | marker via orthology, IEA based on Atp7a (Rno)
- CTR2 (low-affinity Cu transporter): implicated via orthology, IEA based on Ctr1B (Dme)
- CTR3 (high-affinity Cu transporter CTR3): implicated via orthology, IEA based on Ctr1B (Dme)
- HMG1 (hydroxymethylglutaryl-CoA reductase (NADPH) HMG1): implicated via orthology, IEA based on Hmgcr (Rno)
- HMG2 (hydroxymethylglutaryl-CoA reductase (NADPH) HMG2): implicated via orthology, IEA based on Hmgcr (Rno)
